ubiquitin-like protein transferase activity
Danio rerio, Gene Ontology annotations

Catalysis of the transfer of a ubiquitin-like from one protein to another via the reaction X-ULP + Y = Y-ULP + X, where both X-ULP and Y-ULP are covalent linkages. ULP represents a ubiquitin-like protein.

Identifier: GO:0019787
Synonyms: small conjugating protein transferase activity
Parent terms: is a aminoacyltransferase activity; is a catalytic activity, acting on a protein
Child terms with annotated genes: ubiquitin-protein transferase activity (296); Atg12 transferase activity (1); NEDD8 transferase activity (4); SUMO transferase activity (9); ubiquitin-like protein conjugating enzyme activity (20); ubiquitin-like protein ligase activity (267); UFM1 transferase activity (2)
Aspect: molecular function
Further genes annotated only to more specific terms: 310
Evidence codes: IEA electronic annotation

Genes annotated directly (3):
- ube2l3b (ubiquitin-conjugating enzyme E2L 3b): enables, IEA
- atg3 (autophagy related 3): enables, IEA
- atg10 (ATG10 autophagy related 10 homolog (S. cerevisiae)): enables, IEA
